Organism: Rattus norvegicus
Source: Rat Genome Database Pathway Ontology annotations
Evidence codes: IDA direct assay; IMP mutant phenotype; ISO sequence orthology

Genes annotated directly (39):
- Mapkapk5 (MAPK activated protein kinase 5): ISO PMID:16421520
- Map2k3 (mitogen activated protein kinase kinase 3): IDA PMID:16183734; ISO from PID; ISO PMID:17481747
- Rps6ka5 (ribosomal protein S6 kinase A5): ISO PMID:16421520
- Map3k11 (mitogen-activated protein kinase kinase kinase 11): ISO PMID:20626350
- Bnip2 (BCL2 interacting protein 2): ISO PMID:20626350
- Taok1 (TAO kinase 1): ISO from PID; ISO PMID:20626350
- Map3k7 (mitogen activated protein kinase kinase kinase 7): IDA PMID:16183734; ISO from PID; ISO PMID:17481747; 1 more
- Dusp16 (dual specificity phosphatase 16): ISO PMID:20626350
- Mapk8ip2 (mitogen-activated protein kinase 8 interacting protein 2): IMP PMID:12024021; ISO PMID:17481747
- Mapkapk2 (MAPK activated protein kinase 2): ISO PMID:16421520
- Map3k20 (mitogen-activated protein kinase kinase kinase 20): ISO PMID:20626350
- Dusp1 (dual specificity phosphatase 1): ISO PMID:20626350
- Mknk2 (MAPK interacting serine/threonine kinase 2): ISO PMID:16421520
- Map3k8 (mitogen-activated protein kinase kinase kinase 8): ISO PMID:20626350
- Irf1 (interferon regulatory factor 1): IMP PMID:15141302
- Mapk13 (mitogen activated protein kinase 13): ISO PMID:17481747
- Mapk12 (mitogen-activated protein kinase 12): ISO PMID:17481747
- Map3k5 (mitogen-activated protein kinase kinase kinase 5): ISO from PID; ISO PMID:20626350
- Mapk11 (mitogen-activated protein kinase 11): ISO from PID; ISO PMID:17481747
- Map3k3 (mitogen activated protein kinase kinase kinase 3): ISO from PID; ISO PMID:17481747; ISO PMID:20626350
- Traf2 (Tnf receptor-associated factor 2): ISO from PID; ISO PMID:12215209
- Mapk14 (mitogen activated protein kinase 14): IDA PMID:16407200; ISO from PID; ISO PMID:17481747
- Dlk1 (delta like non-canonical Notch ligand 1): ISO PMID:20626350
- Map2k6 (mitogen-activated protein kinase kinase 6): IDA PMID:16183734; ISO from PID; ISO PMID:17481747
- Mapkapk3 (MAPK activated protein kinase 3): ISO PMID:16421520
- Adm (adrenomedullin): IMP PMID:16157033
- Taok2 (TAO kinase 2): ISO from PID; ISO PMID:20626350
- Dusp9 (dual specificity phosphatase 9): ISO PMID:20626350
- Rac1 (Rac family small GTPase 1): ISO from PID; ISO PMID:17481747
- Cdc42 (cell division cycle 42): ISO PMID:20626350
- Traf6 (TNF receptor associated factor 6): ISO from PID; ISO PMID:20626350
- Rps6ka4 (ribosomal protein S6 kinase A4): ISO PMID:16421520
- Map3k4 (mitogen activated protein kinase kinase kinase 4): ISO from PID; ISO PMID:20626350
- Dusp10 (dual specificity phosphatase 10): ISO PMID:20626350
- Spag9 (sperm associated antigen 9): ISO PMID:20626350
- Ppm1d (protein phosphatase, Mg2+/Mn2+ dependent, 1D): ISO PMID:20626350
- Mknk1 (MAPK interacting serine/threonine kinase 1): ISO PMID:16421520
- Cdon (cell adhesion associated, oncogene regulated): ISO PMID:20626350
- Ccm2 (CCM2 scaffold protein): ISO from PID; ISO PMID:17481747; ISO PMID:20626350

Genes annotated directly: ISO from PID (15):
- Atm (ATM serine/threonine kinase)
- Calm1 (calmodulin 1)
- Calm2 (calmodulin 2)
- Calm3 (calmodulin 3)
- Camk2b (calcium/calmodulin-dependent protein kinase II beta)
- Gadd45a (growth arrest and DNA-damage-inducible, alpha)
- Gadd45b (growth arrest and DNA-damage-inducible, beta)
- Gadd45g (growth arrest and DNA-damage-inducible, gamma)
- Map3k1 (mitogen-activated protein kinase kinase kinase 1)
- Map3k10 (mitogen activated protein kinase kinase kinase 10)
- Map3k6 (mitogen-activated protein kinase kinase kinase 6)
- Tab1 (TGF-beta activated kinase 1/MAP3K7 binding protein 1)
- Tab2 (TGF-beta activated kinase 1/MAP3K7 binding protein 2)
- Taok3 (TAO kinase 3)
- Txn1 (thioredoxin 1)

Pathway: p38 MAPK signaling pathway
A SAPK MAPK pathway that plays an important role in inflammation and may be involved in several forms of cancer.
Identifier: PW:0000198
Parent terms: is a stress-regulated MAPK signaling pathway
